Organism: Homo sapiens
Source: miEAA, miRTarBase mature

microRNAs (2):
- hsa-miR-205-5p
- hsa-miR-203a-3p

microRNA set: IL24
